GO term: regulation of leukocyte proliferation
Species: Rattus norvegicus
Database: Gene Ontology annotations
Description: Any process that modulates the frequency, rate or extent of leukocyte proliferation.
Identifier: GO:0070663
Parent terms: is a regulation of cell population proliferation
Regulates: regulates leukocyte proliferation
Child terms with annotated genes: regulation of mononuclear cell proliferation (259); negative regulation of leukocyte proliferation (104); positive regulation of leukocyte proliferation (171); regulation of mast cell proliferation (5); regulation of osteoclast proliferation (8); regulation of macrophage proliferation (7)
Aspect: biological process
Evidence codes: ISO sequence orthology

Genes annotated directly (1):
- Hhex (hematopoietically expressed homeobox): involved in, ISO

Further genes annotated to more specific terms (279):
Cd80, Lgals5, Lgals9, Sox11, Cebpb, Bcl2, Il23r, Traf6, Crp, Znhit1, Csf1r, Card11, RT1-Db1, Mir185, Tarm1, Casp3, Lst1, Pawr, Ceacam1, Nfatc2, Il23a, Il6, Il10, Arg2, Siglecg,
Il5, Jak3, Cd46, Ccr2, Il2ra, Prkar1a, Sh3rf1, Slc7a1, Csf1, Zp4, Btk, Adk, Zfp335, Gal, Prlr, Il3, Erbb2, Il7, Phf7, Tmem131l, Ptpn22, Peli1, Mapk3, Tnfrsf1b, Tnfrsf13c,
Nck1, Anxa1, Gstp1, Irs2, RT1-Ba, Igfbp2, Crtam, Pdcd1lg2, Cd74, Ptpn6, Sdc4, Gpr183, Atm, Jak2, Csf2ra, Il2, Il13ra1, Tnfsf13b, Kng2, Tnfrsf4, Itch, Mapk1, Ada, Cd40lg, Spta1,
Cd3e, Lyn, Foxp3, Syk, Cd24, Tacr1, Ccl12, Scrib, Clec4g, Chrnb2, Ticam1, Cd320, Tnfrsf13b, Cd38, Zbtb7b, Zap70, Nmbr, Mapk8ip1, Ndfip1, Ptprc, Cd1d1, Tcf3, Il12b, Ihh, Sash3,
Sos2, Vav3, Icoslg, Havcr2, Lgals3, Irf1, Nckap1l, Pth, Ikzf3, Tnfrsf21, Il27, Dnaja3, Cd300a, Dhps, Pkn1, Glmn, Tgfbr2, RT1-DMb, RT1-Bb, Mad1l1, Nck2, Selenok, Stat5a, Il12rb1, Tlr9,
Cd55, Il20rb, Il21, Rasal3, Tgfb1, Ccdc88b, Vcam1, Inpp5d, Vtcn1, Pla2g2d, Hmgb1, Prkcq, Btla, Prnp, Rac2, Cd86, Tnfsf18, Tirap, Tnfsf4, Laptm5, Aif1, Tyk2, Kitlg, Il13, Grem1,
Ephb2, Cd40, Bmi1, Fcgr2b, Bcl6, Mpl, Irgm, Gnrh1, Cd276, Epo, Nr5a2, Il6st, Mif, Ripk3, Ccl5, Foxj1, Tnfrsf14, Vsig4, Mef2c, Ctla4, Ager, Cd4, Flt3lg, Pnp, RT1-Ha,
Btn2a2, Carmil2, Cd59b, Gpam, Cd28, Slc4a2, Ripor2, Mir181c, Twsg1, Il4, Tac1, Il18, Ifng, Myd88, Pla2g2f, Gsk3b, Coro1a, Ebi3, Ahr, Tnfsf13, Ctnnb1, Cdkn1a, Lmo1, Csf2, Pla2g5,
Marchf7, RT1-CE16, Ocstamp, Cd81, Ripk2, Xcl1, Il12a, Wnt3a, Il12rb2, Il1a, Slc4a1, Arg1, Vsir, Hes1, Mir30b, Mnda, Gpnmb, Ido1, Stat5b, Rc3h1, Cd209d, Lmo3, Ccl19, Dlg1, St6gal1,
Lilrb4, Fgf10, Dlg5, Igf1, Scgb1a1, Zc3h12d, Fcgr3a, Tfrc, Blm, Pde5a, Sftpd, Tnfsf9, Tlr4, Prdm1, Bmp4, RT1-M3-1, Shh, Clcf1, Cblb, Il4i1, Pycard, Ptpn11, Cd6, Atad5, Slamf1,
Slc39a10, Ppp3ca, Il15, Cd44, Il34, Igf2, Mzb1, Cd22, Cdkn2a, Cd274, Mir21, Il33, Enpp3, Lrrc32, Pla2g2a, Efnb1, Itgal, Sos1, RT1-A2, Fadd, Csf2rb, Spn, Nmb, Btnl2, Tyrobp,
Lep, Il1b, Ptk2, Zp3
